SNAPC4 (small nuclear RNA activating complex polypeptide 4)
Homo sapiens, ChEA3 tissue library, circulatory

Content: genes co-expressed with the factor in samples of this tissue

Co-expressed genes (300):
ZNF598, HGS, AP5Z1, GET4, ARHGAP39, RAPGEFL1, CLASRP, ZNF628, AOC2, CCDC137, C19orf47, ZNF335, FRS3, RELA, CRTC2, ZNF777, ZNF316, INPP5E, EPHA2, CAPN15, ZC3H3, LRSAM1, PRICKLE3, KCTD13, TOP3B,
RNF166, OGFR, ORAI1, CBARP, ZNF696, SLC9A5, PPAN-P2RY11, PISD, TMEM86B, NDOR1, TICAM1, RAB40C, STRN4, MBD1, SGTA, ZNF205, SOX15, ZNF653, ATG4B, ZNF707, CACTIN, SUPT5H, ZNF512B, PEX14, LRRC14,
UBE2J2, RHBDD3, KPTN, MED26, RP11-250H24.2, KLF16, SIRT6, DHX34, ZNF837, ZNF408, TBKBP1, LTB4R2, VPS37C, TEPSIN, DUS1L, BCAN, BRPF1, ZGLP1, CLUH, ELMO3, HGFAC, DAGLA, KLHL17, NOC4L, TRIP10,
CSNK1D, GMEB2, PYY2, ZYX, NADK, XAB2, R3HDM4, ATG2A, ASB6, ESS2, NELFA, POLRMT, TPRN, SLC66A1, GDF15, DECR2, ZNHIT2, COL11A2, ANO7L1, ENKD1, RPUSD1, ZNF319, C1orf35, LCAT, FAM110A,
FBXL6, AC068134.10, GAK, EHD1, MRPL38, GRINA, CLDN15, ZGPAT, ARMC7, ARL8A, ZNF768, IL4I1, BORCS8-MEF2B, SNORC, RNF31, HSF1, C11orf91, ZC3H18, REXO1, RBCK1, CEP170B, INTS15, VPS9D1, AC005077.14, ZNF865,
NCOR2, TRMT1, ZNF574, DCAF15, RHBDF2, SPHK2, FSD1, OVGP1, CCDC183, DBNDD1, MRPL4, RP4-583P15.15, PELP1, RCE1, FBRS, SLC4A11, SHISA5, HDAC10, C17orf100, NLGN3, PPP6R1, CIZ1, LRCH4, MED15, TRIM26,
OSGIN1, CHKB-CPT1B, ZDHHC18, EMC6, KRTAP5-2, ADPRS, SAP25, HPX, CHERP, SRC, ASIC3, TMEM11, YDJC, TRABD, KLHL26, ZBTB48, SIN3B, SLX9, TMEM102, PRKD2, SCRIB, SART1, SCO2, RGS19, ULK3,
ADAT3, MIER2, HOXB9, GFER, SETD1A, STX1A, NAPA, UNC93B1, ZNF787, PRR22, ELFN2, SIRT7, SPINDOC, FZR1, INCA1, TMEM259, RNF126, RP4-669L17.8, AMH, ARTN, GMIP, PLCH2, MEN1, GNB1L, NSMF,
SCAF1, MYBBP1A, AXIN1, MAP7D1, URAHP, RBM38, TRIP6, DDX51, UCN, RAI1, C1orf159, DUSP8P5, DUSP8, BCL2L1, PXN, SH3GL1P3, SHFL, SPOUT1, CEL, FAM53A, GOLGA8H, ASPSCR1, LRRC71, CXXC1, MED16,
MED25, GSK3A, TSNARE1, CDC37, VPS37D, CEP131, DHX37, CNOT3, C6orf136, KAT2A, DOHH, TUSC2, PLEKHM2, RAB5C, SELENOO, RHOT2, ADCK5, LPAR2, OSBPL7, ASMTL, MAP1S, PPP1R12C, TBC1D10B, ZDHHC8, INF2,
GIT1, COASY, ARHGEF1, ANAPC2, SAMD10, MIGA2, CLCN7, CDK5R1, EDC4, CPTP, PWWP2B, TMEM222, EFHD2, GAS2L1, SPNS1, CTDP1, HOXB2, HIC2, MGAT5B, MAP3K10, AP3D1, GALE, BAHD1, POLR2E, ATXN7L2,
AP5B1, IRF2BP1, PIAS4, DGKZ, RBM42, TSSK5P, AGRN, ZNF296, TMEM161A, RHPN1, ELL3, ABHD16B, ZSWIM9, TBC1D25, CAPN10, DNAJC11, PUS1, GNG3, DGCR8, CCDC154, POMT2, E4F1, ZNF282, EPOP, PHRF1
